Organism: Homo sapiens
Source: GeneSigDB
Tissue: Placenta
Study organism: Human
Platform: Custom cDNA Array
Source paper: PMID 17823277, Table21

Genes (46):
CALCR, CALM1, CALM2, CASP4, CCN1, CCN2, CD59, CGA, CIRBP, CSNK1E, CXCR4, DUSP1, ELK1, FLT1, FMO2, FOS, FOSL2, FZD5, GTPBP1, HIRA, HMGB3, HSPA1A, HSPA1L, HSPA6, INSL4,
ITGAV, KLF6, LAT, LEP, LYN, MAOA, MAP3K5, NDRG1, NFIL3, NFKBIA, PGF, PLAT, RAB26, SERPINB2, SLC6A8, SOD1, SPP1, TAF1, THBS1, VWF, ZNF614

Signature: Placenta_Cindrova-Davies07_93genes
Table 2. Regulated Transcripts Assigned to Functional Subsets by Ontology Analysis. Ninety transcripts were found to be significantly altered in their expression levels by >1.35-fold: 55 transcripts were found to be up-regulated and 35 transcripts to be down-regulated. The regulated transcripts were assigned to functional subsets by ontology analysis
